Organism: Homo sapiens
Source: miEAA, miRPathDB GO Biological process mature

microRNAs (1):
- hsa-miR-4787-5p

microRNA set: peptide catabolic process
